STRBP
Homo sapiens, miEAA, NPInter mature

microRNAs (58):
- hsa-miR-33b-3p
- hsa-miR-2355-5p
- hsa-miR-146b-3p
- hsa-miR-1305
- hsa-miR-3154
- hsa-miR-29b-2-5p
- hsa-miR-589-3p
- hsa-miR-1303
- hsa-miR-3123
- hsa-miR-202-3p
- hsa-miR-3140-3p
- hsa-miR-33a-3p
- hsa-miR-1297
- hsa-miR-29b-1-5p
- hsa-miR-586
- hsa-miR-520a-3p
- hsa-miR-145-3p
- hsa-miR-582-3p
- hsa-miR-135b-3p
- hsa-miR-557
- hsa-miR-135a-5p
- hsa-miR-3180-3p
- hsa-miR-4458
- hsa-miR-26b-3p
- hsa-miR-762
- hsa-miR-4465
- hsa-miR-498-5p
- hsa-miR-7153-5p
- hsa-miR-4500
- hsa-miR-2053
- hsa-miR-1287-5p
- hsa-miR-4328
- hsa-miR-27a-3p
- hsa-miR-507
- hsa-miR-4282
- hsa-miR-146a-3p
- hsa-miR-450b-3p
- hsa-miR-26a-2-3p
- hsa-miR-335-3p
- hsa-miR-101-3p
- hsa-miR-561-3p
- hsa-miR-3163
- hsa-miR-27b-3p
- hsa-miR-384
- hsa-miR-628-3p
- hsa-miR-98-5p
- hsa-miR-20a-3p
- hsa-miR-525-3p
- hsa-miR-653-5p
- hsa-miR-448
- hsa-miR-4325
- hsa-miR-138-2-3p
- hsa-miR-548c-3p
- hsa-miR-513a-3p
- hsa-miR-198
- hsa-miR-579-3p
- hsa-miR-877-3p
- hsa-miR-2052
